Set: sphingolipid metabolic process
Species: Homo sapiens
Database: Harmonizome dataset GO Biological Process Annotations 2025
Description: The chemical reactions and pathways involving sphingolipids, any of a class of lipids containing the long-chain amine diol sphingosine or a closely related base (a sphingoid). (Gene Ontology, GO_0006665)
Link: http://amigo.geneontology.org/amigo/term/GO:0006665
Set type: biological process
Association: gene-biological process associations from curated gene annotations
Measurement: association by literature curation

Genes (80):
- SPNS2 (SPNS lysolipid transporter 2, sphingosine-1-phosphate)
- ACER1 (alkaline ceramidase 1)
- CERS1 (ceramide synthase 1)
- SGPP2 (sphingosine-1-phosphate phosphatase 2)
- ACER2 (alkaline ceramidase 2)
- ALDH3B1 (aldehyde dehydrogenase 3 family member B1)
- CSNK1G2 (casein kinase 1 gamma 2)
- DEGS2 (delta 4-desaturase, sphingolipid 2)
- ENPP7 (ectonucleotide pyrophosphatase/phosphodiesterase 7)
- CERS4 (ceramide synthase 4)
- ELOVL3 (ELOVL fatty acid elongase 3)
- DEGS1 (delta 4-desaturase, sphingolipid 1)
- ELOVL5 (ELOVL fatty acid elongase 5)
- GAL3ST1 (galactose-3-O-sulfotransferase 1)
- ORMDL3 (ORMDL sphingolipid biosynthesis regulator 3)
- FUT5 (fucosyltransferase 5)
- SERINC1 (serine incorporator 1)
- FA2H (fatty acid 2-hydroxylase)
- SMPD1 (sphingomyelin phosphodiesterase 1)
- SPTLC2 (serine palmitoyltransferase long chain base subunit 2)
- PRKD3 (protein kinase D3)
- FUT7 (fucosyltransferase 7)
- TEX2 (testis expressed 2)
- ELOVL1 (ELOVL fatty acid elongase 1)
- SPHK2 (sphingosine kinase 2)
- ELOVL4 (ELOVL fatty acid elongase 4)
- CERS6 (ceramide synthase 6)
- FUT3 (fucosyltransferase 3 (Lewis blood group))
- ELOVL2 (ELOVL fatty acid elongase 2)
- SGPP1 (sphingosine-1-phosphate phosphatase 1)
- SPTSSA (serine palmitoyltransferase small subunit A)
- ABCA12 (ATP binding cassette subfamily A member 12)
- TECR (trans-2,3-enoyl-CoA reductase)
- ORMDL2 (ORMDL sphingolipid biosynthesis regulator 2)
- SPTSSB (serine palmitoyltransferase small subunit B)
- B4GALNT1 (beta-1,4-N-acetyl-galactosaminyltransferase 1)
- CLN8 (CLN8 transmembrane ER and ERGIC protein)
- ORMDL1 (ORMDL sphingolipid biosynthesis regulator 1)
- SPTLC3 (serine palmitoyltransferase long chain base subunit 3)
- SGMS2 (sphingomyelin synthase 2)
- SMPD3 (sphingomyelin phosphodiesterase 3)
- HACD3 (3-hydroxyacyl-CoA dehydratase 3)
- PPT1 (palmitoyl-protein thioesterase 1)
- PPM1L (protein phosphatase, Mg2+/Mn2+ dependent 1L)
- CERS3 (ceramide synthase 3)
- PLPP1 (phospholipid phosphatase 1)
- CERKL (CERK like autophagy regulator)
- PRKD1 (protein kinase D1)
- ALDH3B2 (aldehyde dehydrogenase 3 family member B2)
- ABCC1 (ATP binding cassette subfamily C member 1 (ABCC1 blood group))
- TM9SF2 (transmembrane 9 superfamily member 2)
- PLA2G15 (phospholipase A2 group XV)
- HACD4 (3-hydroxyacyl-CoA dehydratase 4)
- ABCG2 (ATP binding cassette subfamily G member 2 (JR blood group))
- ST6GALNAC6 (ST6 N-acetylgalactosaminide alpha-2,6-sialyltransferase 6)
- HACD2 (3-hydroxyacyl-CoA dehydratase 2)
- ASAH2 (N-acylsphingosine amidohydrolase 2)
- ABCA2 (ATP binding cassette subfamily A member 2)
- ELOVL6 (ELOVL fatty acid elongase 6)
- FUT6 (fucosyltransferase 6)
- ST6GALNAC3 (ST6 N-acetylgalactosaminide alpha-2,6-sialyltransferase 3)
- NSMAF (neutral sphingomyelinase activation associated factor)
- SGMS1 (sphingomyelin synthase 1)
- SGPL1 (sphingosine-1-phosphate lyase 1)
- ALOXE3 (arachidonate epidermal lipoxygenase 3)
- CERS2 (ceramide synthase 2)
- SPHK1 (sphingosine kinase 1)
- ELOVL7 (ELOVL fatty acid elongase 7)
- PRKD2 (protein kinase D2)
- ALOX12B (arachidonate 12-lipoxygenase, 12R type)
- HACD1 (3-hydroxyacyl-CoA dehydratase 1)
- ARV1 (ARV1 fatty acid homeostasis modulator)
- PLPP2 (phospholipid phosphatase 2)
- KDSR (3-ketodihydrosphingosine reductase)
- SPTLC1 (serine palmitoyltransferase long chain base subunit 1)
- CERK (ceramide kinase)
- SMPD2 (sphingomyelin phosphodiesterase 2)
- MFSD2B (MFSD2 lysolipid transporter B, sphingolipid)
- PLPP3 (phospholipid phosphatase 3)
- ENPP2 (ectonucleotide pyrophosphatase/phosphodiesterase 2)
